Camellia irrawadiensis: curated Gene Ontology annotations
Source: UniProt-GOA
Evidence codes: EXP inferred from experiment

caffeine synthase activity (molecular function, GO:0102741)
- ICS1 (7-methylxanthine methyltransferase ICS1): enables, EXP PMID:16333668
